# response to osmotic stress

Organism: Rattus norvegicus
Source: Gene Ontology annotations
Aspect: biological process
Evidence codes: IDA direct assay; IEA electronic annotation; IMP mutant phenotype; ISO sequence orthology; ISS sequence or structural similarity; TAS traceable author statement

Any process that results in a change in state or activity of a cell or an organism (in terms of movement, secretion, enzyme production, gene expression, etc.) as a result of a stimulus indicating an increase or decrease in the concentration of solutes outside the organism or cell.

Genes annotated directly (9):
- Atf2 (activating transcription factor 2): involved in, ISS; ISO
- Kcnma1 (potassium calcium-activated channel subfamily M alpha 1): involved in, ISO
- Mapk13 (mitogen activated protein kinase 13): involved in, ISO
- Lrrc8a (leucine rich repeat containing 8 VRAC subunit A): involved in, IMP PMID:28833202; ISS; IEA; ISO
- Map7 (microtubule-associated protein 7): acts upstream of or within, ISO | involved in, ISO
- Map2k7 (mitogen activated protein kinase kinase 7): involved in, IDA PMID:10051439; ISO
- Plk3 (polo-like kinase 3): involved in, ISS; IEA; ISO
- Pdzd8 (PDZ domain containing 8): involved in, IEA; ISO
- Aqp9 (aquaporin 9): involved in, TAS PMID:9733774

Genes annotated directly: acts upstream of or within, ISO (4):
Tsc22d2, Tsc22d3, Marveld3, Trpv4

Further genes annotated to more specific terms (97):
- Bdkrb2 (bradykinin receptor B2)
- Vps13a (vacuolar protein sorting 13 homolog A)
- Cdkn2a (cyclin-dependent kinase inhibitor 2A)
- Slc2a4 (solute carrier family 2 member 4)
- Akt1 (AKT serine/threonine kinase 1)
- Rcsd1 (RCSD domain containing 1)
- Relb (RELB proto-oncogene, NF-kB subunit)
- Agtr1b (angiotensin II receptor, type 1b)
- Atp1a1 (ATPase Na+/K+ transporting subunit alpha 1)
- Capn3 (calpain 3)
- Mir9-2 (microRNA 9-2)
- Tp53 (tumor protein p53)
- Scnn1b (sodium channel epithelial 1 subunit beta)
- Scn2a (sodium voltage-gated channel alpha subunit 2)
- Fbp1 (fructose-bisphosphatase 1)
- Slc12a5 (solute carrier family 12 member 5)
- Wnk3 (WNK lysine deficient protein kinase 3)
- Aqp5 (aquaporin 5)
- Slc4a11 (solute carrier family 4 member 11)
- Mir29b-3 (microRNA mir-29b-3)
- Mapk9 (mitogen-activated protein kinase 9)
- Errfi1 (ERBB receptor feedback inhibitor 1)
- Mir100 (microRNA 100)
- Xrcc5 (X-ray repair cross complementing 5)
- Epo (erythropoietin)
- Tspo (translocator protein)
- Scnn1a (sodium channel epithelial 1 subunit alpha)
- Slc6a18 (solute carrier family 6 member 18)
- Mylk (myosin light chain kinase)
- Mir9-3 (microRNA 9-3)
- Avp (arginine vasopressin)
- Ang (angiogenin)
- Trpv3 (transient receptor potential cation channel, subfamily V, member 3)
- Mknk1 (MAPK interacting serine/threonine kinase 1)
- Slc12a6 (solute carrier family 12, member 6)
- Clcn2 (chloride voltage-gated channel 2)
- Arhgef2 (Rho/Rac guanine nucleotide exchange factor 2)
- Hsp90ab1 (heat shock protein 90 alpha family class B member 1)
- Slc12a1 (solute carrier family 12 member 1)
- Serpinb6a (serpin family B member 6A)
- Aqp2 (aquaporin 2)
- Slc2a1 (solute carrier family 2 member 1)
- Nedd4l (NEDD4 like E3 ubiquitin protein ligase)
- Cyp11a1 (cytochrome P450, family 11, subfamily a, polypeptide 1)
- Wnk1 (WNK lysine deficient protein kinase 1)
- Zfp36l1 (zinc finger protein 36, C3H type-like 1)
- Ptk2b (protein tyrosine kinase 2 beta)
- Itga2 (integrin subunit alpha 2)
- Nts (neurotensin)
- Casp3 (caspase 3)
- Ybx3 (Y box binding protein 3)
- Ptgs2 (prostaglandin-endoperoxide synthase 2)
- Slc6a12 (solute carrier family 6 member 12)
- Agtr1a (angiotensin II receptor, type 1a)
- Cyp11b2 (cytochrome P450, family 11, subfamily b, polypeptide 2)
- Agt (angiotensinogen)
- Bax (BCL2 associated X, apoptosis regulator)
- Rac1 (Rac family small GTPase 1)
- Lrrc8e (leucine rich repeat containing 8 VRAC subunit E)
- Dysf (dysferlin)
- Mapk10 (mitogen activated protein kinase 10)
- Mir7b (microRNA 7b)
- Th (tyrosine hydroxylase)
- Xrcc6 (X-ray repair cross complementing 6)
- Ninj1 (ninjurin 1)
- Scn7a (sodium voltage-gated channel alpha subunit 7)
- Lrrc8d (leucine rich repeat containing 8 VRAC subunit D)
- Pdpk1 (3-phosphoinositide dependent protein kinase-1)
- Oxsr1 (oxidative stress responsive kinase 1)
- Mir99a (microRNA 99a)
- Abcb1a (ATP binding cassette subfamily B member 1A)
- Mir451a (microRNA 451a)
- Stk39 (serine threonine kinase 39)
- Pappa2 (pappalysin 2)
- Mir9-1 (microRNA 9-1)
- Ddx3x (DEAD-box helicase 3, X-linked)
- Slco1b2 (solute carrier organic anion transporter family member 1B2)
- Hif1a (hypoxia inducible factor 1 subunit alpha)
- Scnn1g (sodium channel epithelial 1 subunit gamma)
- Mir29b2 (microRNA 29b-2)
- Lrrc8c (leucine rich repeat containing 8 VRAC subunit C)
- Sst (somatostatin)
- Mir30b (microRNA 30b)
- Hsp90aa1 (heat shock protein 90 alpha family class A member 1)
- Pkn1 (protein kinase N1)
- Mir137 (microRNA 137)
- Slc12a2 (solute carrier family 12 member 2)
- Aqp1 (aquaporin 1)
- Mir29b1 (microRNA 29b-1)
- Nlk (nemo like kinase)
- Mir204 (microRNA 204)
- Anxa7 (annexin A7)
- Pck1 (phosphoenolpyruvate carboxykinase 1)
- Fxyd2 (FXYD domain-containing ion transport regulator 2)
- Ccl5 (C-C motif chemokine ligand 5)
- Hnmt (histamine N-methyltransferase)
- Akr1b1 (aldo-keto reductase family 1 member B1)

Identifier: GO:0006970
Synonyms: osmotic response; osmotic stress response
Parent terms: is a response to stress; is a response to abiotic stimulus
Child terms with annotated genes: hypotonic response (11); hyperosmotic response (47); response to salt stress (53); response to non-ionic osmotic stress (1); cellular response to osmotic stress (66)
